inositol monophosphate phosphatase activity
Sus scrofa, Gene Ontology annotations

Catalysis of the reaction: myo-inositol phosphate + H2O = myo-inositol + phosphate.

Identifier: GO:0052834
Parent terms: is a inositol phosphate phosphatase activity
Child terms with annotated genes: inositol monophosphate 1-phosphatase activity (2); inositol monophosphate 3-phosphatase activity (1); inositol monophosphate 4-phosphatase activity (2)
Aspect: molecular function
Evidence codes: IEA electronic annotation; ISS sequence or structural similarity

Genes annotated directly (2):
- IMPA1 (inositol monophosphatase 1): enables, IEA; ISS
- IMPA2 (inositol monophosphatase 2): enables, IEA

Further genes annotated to more specific terms (1):
- INPP5F (inositol polyphosphate-5-phosphatase F)
